Organism: Xenopus laevis
Source: Gene Ontology annotations
Aspect: molecular function
Evidence codes: IEA electronic annotation

Genes annotated directly (1):
- pikfyve.L (phosphoinositide kinase, FYVE finger containing L homeolog): enables, IEA

GO term: 1-phosphatidylinositol-3-phosphate 5-kinase activity
Catalysis of the reaction: a 1-phosphatidyl-1D-myo-inositol 3-phosphate + ATP = a 1-phosphatidyl-1D-myo-inositol 3,5-bisphosphate + ADP + H+.
Identifier: GO:0000285
Synonyms: phosphatidylinositol-3-phosphate 5-kinase activity
Parent terms: is a phosphatidylinositol kinase activity
